Organism: Mus musculus
Source: ChIP-Atlas target genes
Method: ChIP-seq peaks within 1 kb of the transcription start site, averaged over public experiments; at most 1,000 genes are listed

Genes ranked by mean peak score (4):
Asmt, Vmn2r4, Oasl1, Ppp2cb

Factor: Was (Wiskott-Aldrich syndrome)
